Virus-Host PPI P-HIPSTer 2020
Organism: Homo sapiens
Source: Enrichr
Each entry lists human proteins that interact, or are predicted to interact, with a virus or viral protein.

## Vaccinia virus Ankara 85.9k hypothetical protein
Genes: YWHAG, YWHAE, YWHAB, YWHAQ, SFN, YWHAZ, YWHAH

## Human adenovirus 18 E1B 19 kDa protein (gene: E1B)
Genes: YWHAG, YWHAE, YWHAB, YWHAQ, SFN, YWHAZ, YWHAH

## Human adenovirus 18 100 kDa protein (gene: L4)
Genes: YWHAG, YWHAE, YWHAB, YWHAQ, SFN, YWHAZ, YWHAH

## Human adenovirus 18 hexon protein (gene: L3)
Genes: RB1, RBL1, RBL2, ROCK1, FGG

## Human adenovirus 19 pV (gene: L2)
Genes: YWHAG, YWHAE, YWHAB, YWHAQ, SFN, YWHAZ, YWHAH

## Human adenovirus 19 100kDa (gene: L4)
Genes: YWHAG, YWHAE, YWHAB, YWHAQ, SFN, YWHAZ, YWHAH

## Human adenovirus 19 pVII (gene: L2)
Genes: YWHAG, YWHAE, YWHAB, YWHAQ, SFN, YWHAZ, YWHAH

## Human adenovirus 19 CR1-gamma (gene: E3)
Genes: YWHAG, YWHAE, YWHAB, YWHAQ, SFN, YWHAZ, YWHAH

## Human adenovirus 2 100K
Genes: YWHAG, YWHAE, YWHAB, YWHAQ, SFN, YWHAZ, YWHAH

## Human adenovirus 2 V
Genes: YWHAG, YWHAE, YWHAB, YWHAQ, SFN, YWHAZ, YWHAH

## Human adenovirus 2 pol
Genes: YWHAG, YWHAE, YWHAB, YWHAQ, SFN, YWHAZ, YWHAH

## Human adenovirus 21 19.2 kDa protein (gene: E3)
Genes: SRC, STAT1, STAT3, ARHGEF4, TERF1, GRB2, TERF2, ESR1

## Human adenovirus 21 100 kDa hexon-assembly associated protein (gene: L4)
Genes: YWHAG, YWHAE, YWHAB, YWHAQ, SFN, YWHAZ, YWHAH

## Human adenovirus 21 protein V precursor (gene: L2)
Genes: YWHAG, YWHAE, YWHAB, YWHAQ, SFN, YWHAZ, YWHAH

## Human adenovirus 21 terminal protein precursor (gene: E2B)
Genes: YWHAG, YWHAE, YWHAB, YWHAQ, SFN, YWHAZ, YWHAH

## Human adenovirus 21 DNA polymerase (gene: E2B)
Genes: UBC, SUMO2, NME8, CDK2, NME6

## Human adenovirus 21a protein VII precursor (gene: L2)
Genes: YWHAG, YWHAE, YWHAB, YWHAQ, SFN, YWHAZ, YWHAH

## Human adenovirus 21a protein V precursor (gene: L2)
Genes: YWHAG, YWHAE, YWHAB, YWHAQ, SFN, YWHAZ, YWHAH

## Human adenovirus 21a 19.2 kDa protein (gene: E3)
Genes: SRC, STAT1, STAT3, ARHGEF4, TERF1, GRB2, TERF2, ESR1

## Human adenovirus 21a DNA polymerase (gene: E2B)
Genes: UBC, SUMO2, NME8, CDK2, NME6

## Human adenovirus 21a hexon protein (gene: L3)
Genes: RB1, RBL1, RBL2, ROCK1, FGG

## Human adenovirus 21a terminal protein precursor (gene: E2B)
Genes: YWHAG, YWHAE, YWHAB, YWHAQ, SFN, YWHAZ, YWHAH

## Human adenovirus 22 pVI (gene: L3)
Genes: YWHAG, YWHAE, YWHAB, YWHAQ, SFN, YWHAZ, YWHAH

## Human adenovirus 22 pVII (gene: L2)
Genes: YWHAG, YWHAE, YWHAB, YWHAQ, SFN, YWHAZ, YWHAH

## Human adenovirus 22 100K (gene: L4)
Genes: YWHAG, YWHAE, YWHAB, YWHAQ, SFN, YWHAZ, YWHAH

## Human adenovirus 22 hexon (gene: L3)
Genes: RB1, RBL1, RBL2, ROCK1, FGG

## Human adenovirus 22 pV (gene: L2)
Genes: YWHAG, YWHAE, YWHAB, YWHAQ, SFN, YWHAZ, YWHAH

## Human adenovirus 23 CR1 g protein (gene: E3)
Genes: YWHAG, YWHAE, YWHAB, YWHAQ, SFN, YWHAZ, YWHAH

## Human adenovirus 23 pVI protein (gene: L3)
Genes: YWHAG, YWHAE, YWHAB, YWHAQ, SFN, YWHAZ, YWHAH

## Human adenovirus 23 pVII protein (gene: L2)
Genes: YWHAG, YWHAE, YWHAB, YWHAQ, SFN, YWHAZ, YWHAH

## Human adenovirus 23 pV protein (gene: L2)
Genes: YWHAG, YWHAE, YWHAB, YWHAQ, SFN, YWHAZ, YWHAH

## Human adenovirus 23 100K protein (gene: L4)
Genes: YWHAG, YWHAE, YWHAB, YWHAQ, SFN, YWHAZ, YWHAH

## Human adenovirus 28 V (gene: V)
Genes: YWHAG, YWHAE, YWHAB, YWHAQ, SFN, YWHAZ, YWHAH

## Human adenovirus 28 pVll (gene: pVll)
Genes: YWHAG, YWHAE, YWHAB, YWHAQ, SFN, YWHAZ, YWHAH

## Human adenovirus 28 E3 CR1-gamma1-like protein (gene: E3)
Genes: YWHAG, YWHAE, YWHAB, YWHAQ, SFN, YWHAZ, YWHAH

## Human adenovirus 28 100K protein (gene: 100K)
Genes: YWHAG, YWHAE, YWHAB, YWHAQ, SFN, YWHAZ, YWHAH

## Human adenovirus 28 hexon
Genes: RB1, RBL1, RBL2, ROCK1, FGG

## Human adenovirus 3+7 minor core protein (gene: L2)
Genes: YWHAG, YWHAE, YWHAB, YWHAQ, SFN, YWHAZ, YWHAH

## Human adenovirus 3+7 100 kDa hexon assembly-associated protein (gene: L4)
Genes: YWHAG, YWHAE, YWHAB, YWHAQ, SFN, YWHAZ, YWHAH

## Human adenovirus 3+7 terminal protein precursor (gene: E2B)
Genes: YWHAG, YWHAE, YWHAB, YWHAQ, SFN, YWHAZ, YWHAH

